# regulation of protein dephosphorylation

Organism: Homo sapiens
Source: miEAA, miRPathDB GO Biological process mature

microRNAs (14):
hsa-miR-148b-3p, hsa-miR-369-3p, hsa-miR-200b-3p, hsa-miR-451a, hsa-miR-5011-5p, hsa-miR-574-3p, hsa-miR-505-5p, hsa-miR-1-3p, hsa-miR-206, hsa-miR-487b-3p, hsa-miR-148a-3p, hsa-miR-200c-3p, hsa-miR-1277-5p, hsa-miR-190a-3p
